PTMS
Homo sapiens, miEAA, NPInter mature

microRNAs (48):
- hsa-miR-1197
- hsa-miR-1207-3p
- hsa-miR-1231
- hsa-miR-1253
- hsa-miR-125a-3p
- hsa-miR-1275
- hsa-miR-1286
- hsa-miR-1289
- hsa-miR-135a-3p
- hsa-miR-138-2-3p
- hsa-miR-141-3p
- hsa-miR-149-3p
- hsa-miR-185-3p
- hsa-miR-205-3p
- hsa-miR-28-3p
- hsa-miR-30c-1-3p
- hsa-miR-30c-2-3p
- hsa-miR-3138
- hsa-miR-3139
- hsa-miR-3144-3p
- hsa-miR-3150a-3p
- hsa-miR-3151-5p
- hsa-miR-3169
- hsa-miR-3175
- hsa-miR-3197
- hsa-miR-363-3p
- hsa-miR-383-5p
- hsa-miR-409-5p
- hsa-miR-423-3p
- hsa-miR-423-5p
- hsa-miR-4251
- hsa-miR-4257
- hsa-miR-4279
- hsa-miR-4311
- hsa-miR-4644
- hsa-miR-485-3p
- hsa-miR-486-3p
- hsa-miR-491-3p
- hsa-miR-516b-3p
- hsa-miR-626
- hsa-miR-637
- hsa-miR-6884-5p
- hsa-miR-7-2-3p
- hsa-miR-708-3p
- hsa-miR-759
- hsa-miR-765
- hsa-miR-939-5p
- hsa-miR-940
